Structure: trichogen cell
Species: Drosophila melanogaster
Database: Alliance of Genome Resources curated wild-type expression
Description: The eo accessory cell that makes the innervated cuticular sensory structure of an eo-type sensillum.
Identifier: FBbt:00005169
Parent terms: is a eo sensory organ accessory cell

Genes expressed here (12):
- atk (artichoke): (embryonic stage 16, immunohistochemistry) PMID:24496014; (embryonic stage 15, immunohistochemistry) PMID:24496014; 1 more
- bib (big brain): (pupal stage P6, immunohistochemistry) PMID:9367444
- Crys (Crystallin): (pupal stage P7, RNA in situ) PMID:19718746; (pupal stage P6, RNA in situ) PMID:19718746
- Dll (Distal-less): (embryonic stage 16, immunohistochemistry) PMID:22307614
- lush (lush): (adult stage, immunohistochemistry) PMID:11754509
- Obp19d (Odorant-binding protein 19d): (adult stage, immunohistochemistry) PMID:11754509
- Obp28a (Odorant-binding protein 28a): (adult stage, immunohistochemistry) PMID:11754509
- Obp83a (Odorant-binding protein 83a): (adult stage, immunohistochemistry) PMID:11754509
- Obp83b (Odorant-binding protein 83b): (adult stage, immunohistochemistry) PMID:11754509
- ss (spineless): (pupal stage, RNA in situ) PMID:9573046
- Su(H) (Suppressor of Hairless): (embryonic stage 16, RNA in situ) PMID:1617730; (pupal stage P6, RNA in situ) PMID:1617730; 7 more
- tmod (tropomodulin): (embryonic stage 16, RNA in situ) PMID:9550717; (embryonic stage 15, RNA in situ) PMID:9550717; 1 more
